# NERATINIB

Organism: Homo sapiens
Source: Harmonizome dataset DGIdb Drug Targets 2026
Set type: drug
Association: protein-drug associations by data aggregation and curation
Measurement: association by data aggregation

A quinoline compound having a cyano group at the 3-position, a 3-chloro-4-(2-pyridylmethoxy)anilino group at the 4-position, a 4-dimethylamino-trans-but-2-enamido group at the 6-position, and an ethoxy group at the 7-position. (Chemical Entities of Biological Interest Ontology, CHEBI_61397)

Genes (13):
- HERC2 (HECT and RLD domain containing E3 ubiquitin protein ligase 2)
- ERBB2 (erb-b2 receptor tyrosine kinase 2)
- CBL (Cbl proto-oncogene)
- PGR (progesterone receptor)
- EGFR (epidermal growth factor receptor)
- BRAF (B-Raf proto-oncogene, serine/threonine kinase)
- PIK3CA (phosphatidylinositol-4,5-bisphosphate 3-kinase catalytic subunit alpha)
- ERBB4 (erb-b2 receptor tyrosine kinase 4)
- PTEN (phosphatase and tensin homolog)
- ESR2 (estrogen receptor 2)
- ESR1 (estrogen receptor 1)
- KDR (kinase insert domain receptor)
- YES1 (YES proto-oncogene 1, Src family tyrosine kinase)

Link: https://dgidb.org/results?searchType=drug&searchTerms=NERATINIB
